Set: TG(18:3(9Z,12Z,15Z)/16:0/22:6(4Z,7Z,10Z,13Z,16Z,19Z))[iso6]
Species: Homo sapiens
Database: Harmonizome dataset HMDB Metabolites of Enzymes
Link: http://www.hmdb.ca/metabolites/HMDB10500
Set type: metabolite
Association: protein-metabolite associations by manual literature curation
Measurement: association by literature curation

Genes (26):
APOC2, CEL, CES1, DGAT1, DGAT2, GPAT3, LIPC, LIPE, LIPF, LIPG, LPL, MGLL, MOGAT1, MOGAT2, MOGAT3, MTTP, P4HB, PLB1, PLIN4, PNLIP, PNLIPRP1, PNLIPRP2, PNLIPRP3, PNPLA2, PNPLA3,
PNPLA4
